postsynaptic intermediate filament cytoskeleton organization
Bos taurus, Gene Ontology annotations

A process that is carried out at the cellular level which results in the assembly, arrangement of constituent parts, or disassembly of cytoskeletal structures comprised of intermediate filament and their associated proteins in the postsynaptic cytoskeleton.

Identifier: GO:0099185
Parent terms: is a intermediate filament cytoskeleton organization; is a postsynaptic cytoskeleton organization
Aspect: biological process
Evidence codes: IEA electronic annotation

Genes annotated directly (2):
- INA (internexin neuronal intermediate filament protein alpha): involved in, IEA
- NEFL (neurofilament light chain): involved in, IEA
